decreased molar number
Mus musculus (genes given as human orthologs), Harmonizome dataset MPO Gene-Phenotype Associations

reduction in the number of the most posterior teeth located on either side of the jaw, and characterized by a large crown and broad chewing surface (Mammalian Phenotype Ontology, MP_0006400)

Link: http://www.informatics.jax.org/searches/Phat.cgi?id=MP:0006400
Set type: phenotype
Association: gene-phenotype associations from phenotyping studies of knockout mice
Measurement: association by various assays depending on phenotype

Genes (8):
- EDA (ectodysplasin A)
- PAX9 (paired box 9)
- NKX2-3 (NK2 homeobox 3)
- EDAR (ectodysplasin A receptor)
- LRP6 (LDL receptor related protein 6)
- EDARADD (EDAR associated via death domain)
- FGFR2 (fibroblast growth factor receptor 2)
- BMP7 (bone morphogenetic protein 7)
